Set: positive regulation of behavior (GO:0048520)
Species: Caenorhabditis elegans
Database: WormEnrichr library GO Biological Process 2018
Set type: genes annotated to a Gene Ontology biological process

Genes (47):
ced-3, ced-9, cfap-20, che-2, clk-1, csp-3, cup-4, dbt-1, ebax-1, egl-21, egl-3, egl-4, eipr-1, gex-2, gex-3, kcnl-2, mec-10, mec-12, mec-14, mec-15, mec-2, mec-4, mec-5, mec-6, mec-7,
mec-9, nlp-7, nsy-1, pde-2, rund-1, sek-1, sem-2, ser-5, toca-1, toca-2, tsp-12, tsp-14, unc-108, usp-46, vps-50, vps-51, vps-52, vps-53, wdr-20, wdr-48, wsp-1, wve-1
